# page4

Organism: Homo sapiens
Source: Harmonizome dataset GeneRIF Biological Term Annotations
Set type: biological term
Association: gene-biological term associations from literature-supported statements describing functions of genes
Measurement: association by literature curation

P antigen family, member 4 (prostate associated). This gene is a member of the GAGE family. The GAGE genes are expressed in a variety of tumors and in some fetal and reproductive tissues. This gene is strongly expressed in prostate and prostate cancer. It is also expressed in other male and female reproductive tissues including testis, fallopian tube, uterus, and placenta, as well as in testicular cancer and uterine cancer. The protein encoded by this gene shares sequence similarity with other GAGE/PAGE proteins, and also belongs to a family of CT (cancer-testis) antigens. The protein may play a role in benign and malignant prostate diseases. A related pseudogene is located on chromosome 7. [provided by RefSeq, Aug 2013] (NCBI Entrez Gene Database, 9506)

Genes (4):
- AR (androgen receptor)
- HIPK1 (homeodomain interacting protein kinase 1)
- JUN (Jun proto-oncogene, AP-1 transcription factor subunit)
- PAGE4 (PAGE family member 4)
